PMC7010080 F2
Homo sapiens, Enrichr library PFOCR Pathways 2023

Study: PMC7010080
Set type: genes read from a pathway figure of a published paper
Resource: https://pfocr.wikipathways.org/

Genes (10):
- G6PD (glucose-6-phosphate dehydrogenase)
- G6PDX
- GAPDH (glyceraldehyde-3-phosphate dehydrogenase)
- GAPDH-PS15
- GSR (glutathione-disulfide reductase)
- IL2 (interleukin 2)
- SIRT1 (sirtuin 1)
- SIRT2 (sirtuin 2)
- SIRT3 (sirtuin 3)
- SIRT6 (sirtuin 6)
